Organism: Xenopus laevis
Source: Gene Ontology annotations
Aspect: molecular function
Evidence codes: IEA electronic annotation

Genes annotated directly (1):
- adh5.L (alcohol dehydrogenase 5 (class III), chi polypeptide L homeolog): enables, IEA

GO term: S-(hydroxymethyl)glutathione dehydrogenase [NAD(P)+] activity
Catalysis of the reaction: S-(hydroxymethyl)glutathione + NAD(P)+ = S-formylglutathione + NAD(P)H + H+.
Identifier: GO:0051903
Parent terms: is a oxidoreductase activity, acting on the CH-OH group of donors, NAD or NADP as acceptor
